Phenotype: Polydactyly
Species: Homo sapiens
Database: Human Phenotype Ontology gene annotations
Description: A congenital anomaly characterized by the presence of supernumerary fingers or toes.
Identifier: HP:0010442
Synonyms: More than five fingers or toes on hands or feet
Parent terms: is a Abnormal digit morphology
Child terms with annotated genes: Hand polydactyly (183); Foot polydactyly (138); Mirror image polydactyly (2); Preaxial polydactyly (89); Postaxial polydactyly (157); Mesoaxial polydactyly (23)

Genes with this phenotype in their diseases (69):
- ADNP (activity dependent neuroprotector homeobox): Helsmoortel-Van der Aa syndrome (ORPHA:404448, occasional); ADNP-related multiple congenital anomalies - intellectual disability - autism spectrum disorder (OMIM:615873, 1/10)
- AFF3 (ALF transcription elongation factor 3): KINSSHIP syndrome (OMIM:619297, 1/18)
- ARMC9 (armadillo repeat containing 9): Joubert syndrome 30 (OMIM:617622, 2/10)
- BBS12 (Bardet-Biedl syndrome 12): Bardet-Biedl syndrome 12 (OMIM:615989, 3/3)
- BBS2 (Bardet-Biedl syndrome 2): retinitis pigmentosa 74 (OMIM:616562, 1/9)
- BBS4 (Bardet-Biedl syndrome 4): Bardet-Biedl syndrome 4 (OMIM:615982)
- BBS7 (Bardet-Biedl syndrome 7): Bardet-Biedl syndrome 7 (OMIM:615984, 9/9)
- BBS9 (Bardet-Biedl syndrome 9): Bardet-Biedl syndrome 9 (OMIM:615986, 1/3)
- BHLHA9 (basic helix-loop-helix family member a9): Camptosynpolydactyly, complex (OMIM:607539, 1/1)
- BMP4 (bone morphogenetic protein 4): microphthalmia with brain and digit anomalies (OMIM:607932)
- CDCA7 (cell division cycle associated 7): immunodeficiency-centromeric instability-facial anomalies syndrome 3 (OMIM:616910)
- CDKN1C (cyclin dependent kinase inhibitor 1C): Silver-Russell syndrome due to a point mutation (ORPHA:397590, occasional)
- CEP164 (centrosomal protein 164): nephronophthisis 15 (OMIM:614845, 1/7)
- CHD7 (chromodomain helicase DNA binding protein 7): CHARGE syndrome (ORPHA:138, very rare)
- CREBBP (CREB binding lysine acetyltransferase): Rubinstein-Taybi syndrome due to CREBBP mutations (OMIM:180849); Rubinstein-Taybi syndrome due to CREBBP mutations (ORPHA:353277, occasional)
- DYRK1A (dual specificity tyrosine phosphorylation regulated kinase 1A): DYRK1A-related intellectual disability syndrome due to 21q22.13q22.2 microdeletion (ORPHA:268261, very rare)
- EBP (EBP cholestenol delta-isomerase): MEND syndrome (OMIM:300960)
- EP300 (EP300 lysine acetyltransferase): Rubinstein-Taybi syndrome due to CREBBP mutations (OMIM:180849); Rubinstein-Taybi syndrome due to EP300 haploinsufficiency (ORPHA:353284, occasional)
- FLVCR1 (FLVCR choline and heme transporter 1): neurodevelopmental disorder with microcephaly, absent speech, and hypotonia (OMIM:621060, 1/1)
- FOXA2 (forkhead box A2): Combined pituitary hormone deficiencies, genetic forms (ORPHA:95494, very rare)
- GLI2 (GLI family zinc finger 2): Combined pituitary hormone deficiencies, genetic forms (ORPHA:95494, very rare)
- GLI3 (GLI family zinc finger 3): Isolated tibial hemimelia (ORPHA:93322, occasional)
- H19 (H19 imprinted maternally expressed transcript): Silver-Russell syndrome due to an imprinting defect of 11p15 (ORPHA:231140, occasional)
- HESX1 (HESX homeobox 1): septooptic dysplasia (OMIM:182230); Combined pituitary hormone deficiencies, genetic forms (ORPHA:95494, very rare)
- HMGA2 (high mobility group AT-hook 2): Silver-Russell syndrome due to a point mutation (ORPHA:397590, occasional)
- IFT54 (intraflagellar transport 54): Senior-Loken syndrome 9 (OMIM:616629, 2/8)
- IFT56 (intraflagellar transport 56): biliary, renal, neurologic, and skeletal syndrome (OMIM:619534, 4/7)
- IFT74 (intraflagellar transport 74): Bardet-Biedl syndrome 22 (OMIM:617119, 1/1)
- IGF2 (insulin like growth factor 2): Silver-Russell syndrome due to an imprinting defect of 11p15 (ORPHA:231140, occasional); Silver-Russell syndrome due to a point mutation (ORPHA:397590, occasional)
- INSR (insulin receptor): Rabson-Mendenhall syndrome (ORPHA:769, occasional)
- INTU (inturned planar cell polarity protein): orofaciodigital syndrome 17 (OMIM:617926, 1/1)
- KDM2B (lysine demethylase 2B): neurodevelopmental disorder with congenital cardiac defects and variable renal and ocular abnormalities (OMIM:621474, 1/1)
- KIAA0586 (KIAA0586): Joubert syndrome 23 (OMIM:616490, 1/8)
- LBR (lamin B receptor): Pelger-Huet anomaly (OMIM:169400)
- LHX4 (LIM homeobox 4): Combined pituitary hormone deficiencies, genetic forms (ORPHA:95494, very rare)
- LMBR1 (limb development membrane protein 1): syndactyly type 4 (OMIM:186200)
- LZTFL1 (leucine zipper transcription factor like 1): Bardet-Biedl syndrome 17 (OMIM:615994, 2/2)
- MAPKAPK5 (MAPK activated protein kinase 5): neurocardiofaciodigital syndrome (OMIM:619869, 2/3)
- MEGF8 (multiple EGF like domains 8): Carpenter syndrome (ORPHA:65759, very frequent)
- MKS1 (MKS transition zone complex subunit 1): Bardet-Biedl syndrome 13 (OMIM:615990, 8/8)
- NEU1 (neuraminidase 1): Congenital sialidosis type 2 (ORPHA:93400, very rare)
- NSDHL (NAD(P) dependent 3-beta-hydroxysteroid dehydrogenase NSDHL): CHILD syndrome (ORPHA:139, very rare)
- OFD1 (OFD1 centriole and centriolar satellite protein): orofaciodigital syndrome I (OMIM:311200, 1/7)
- OTX2 (orthodenticle homeobox 2): Combined pituitary hormone deficiencies, genetic forms (ORPHA:95494, very rare)
- PIK3CA (phosphatidylinositol-4,5-bisphosphate 3-kinase catalytic subunit alpha): megalencephaly-capillary malformation-polymicrogyria syndrome (OMIM:602501); Segmental progressive overgrowth syndrome with fibroadipose hyperplasia (ORPHA:314662, occasional); CLOVES syndrome (ORPHA:140944, occasional)
- PLAG1 (PLAG1 zinc finger): Silver-Russell syndrome due to a point mutation (ORPHA:397590, occasional)
- PORCN (porcupine O-acyltransferase): Focal dermal hypoplasia (ORPHA:2092, occasional)
- POU1F1 (POU class 1 homeobox 1): Combined pituitary hormone deficiencies, genetic forms (ORPHA:95494, very rare)
- PROP1 (PROP paired-like homeobox 1): Combined pituitary hormone deficiencies, genetic forms (ORPHA:95494, very rare)
- PTCH1 (patched 1): Monosomy 9q22.3 syndrome (ORPHA:77301, frequent); basal cell nevus syndrome 1 (OMIM:109400)
- PURA (purine rich element binding protein A): Severe neonatal hypotonia-seizures-encephalopathy syndrome due to 5q31.3 microdeletion (ORPHA:314655, occasional)
- RAB23 (RAB23, member RAS oncogene family): Carpenter syndrome (ORPHA:65759, very frequent)
- SEMA3E (semaphorin 3E): CHARGE syndrome (ORPHA:138, very rare)
- SPRED1 (sprouty related EVH1 domain containing 1): Legius syndrome (ORPHA:137605, very rare)
- STAG2 (STAG2 cohesin complex component): Mullegama-Klein-Martinez syndrome (OMIM:301022)
- SUCLG1 (succinate-CoA ligase GDP/ADP-forming subunit alpha): Fatal infantile lactic acidosis with methylmalonic aciduria (ORPHA:17, very rare)
- TASP1 (taspase 1): Suleiman-El-Hattab syndrome (OMIM:618950, 1/4)
- TCTN2 (tectonic family member 2): Meckel syndrome 8 (OMIM:613885, 5/5)
- TMEM138 (transmembrane protein 138): Joubert syndrome 16 (OMIM:614465, 1/12)
- TMEM216 (transmembrane protein 216): Meckel syndrome 2 (OMIM:603194, 6/8)
- TMEM231 (transmembrane protein 231): Meckel syndrome 11 (OMIM:615397, 1/1)
- TMEM67 (transmembrane protein 67): Meckel syndrome, type 3 (OMIM:607361)
- TRIM32 (tripartite motif containing 32): Bardet-Biedl syndrome 11 (OMIM:615988)
- TTC21B (tetratricopeptide repeat domain 21B): asphyxiating thoracic dystrophy 4 (OMIM:613819, 1/2)
- WDR19 (WD repeat domain 19): Senior-Loken syndrome 8 (OMIM:616307, 1/4)
- WDR35 (WD repeat domain 35): cranioectodermal dysplasia 2 (OMIM:613610); short-rib thoracic dysplasia 7 with or without polydactyly (OMIM:614091)
- WDR83OS (WD repeat domain 83 opposite strand): neurodevelopmental disorder with variable familial hypercholanemia (OMIM:621016, 1/14)
- WNT7A (Wnt family member 7A): Santos syndrome (OMIM:613005)
- ZNF699 (zinc finger protein 699): DEGCAGS syndrome (OMIM:619488, 1/13)

Genes in whose patients this phenotype was looked for and not seen (9):
- TMEM67 : Bardet-Biedl syndrome 14 (OMIM:615991, 0/1)
- KIF7 : Macrocephaly with Multiple Epiphyseal Dysplasia and Distinctive Facies (OMIM:607131, 0/5)
- PNPLA6 : Oliver-McFarlane syndrome (OMIM:275400, 0/7); Laurence-Moon syndrome (OMIM:245800, 0/4)
- TTC8 : retinitis pigmentosa 51 (OMIM:613464, 0/4)
- SDCCAG8 : Bardet-Biedl syndrome 16 (OMIM:615993, 0/2)
- CEP290 : Bardet-Biedl syndrome 14 (OMIM:615991, 0/1)
- BBS10 : Bardet-Biedl syndrome 10 (OMIM:615987, 0/1)
- ALMS1 (ALMS1 centrosome and basal body associated protein): Alstrom syndrome (OMIM:203800, 0/1)
- B9D1 : Joubert syndrome 27 (OMIM:617120, 0/2)

Further genes annotated to more specific terms (208):
TCTN1, UFD1, TOPORS, PLAA, ARL6, NSD2, RBBP8, PRDM16, PITX1, FGFR2, ZRSR2, DHCR7, PDE6D, B9D2, ALX3, HNRNPK, DYNC2H1, PNPLA6, GATA6, CPLANE1, BBIP1, DYNC2I1, ABCA12, CILK1, C2CD3,
EXTL3, TFAP2B, WDPCP, TFAP2A, HOXD13, SHH, ZNF423, CEP41, CEP19, MMP23B, SMOC1, MKKS, TTC8, CTNNB1, AKT3, SH2B1, LHX3, SRSF1, FAM149B1, CNTNAP2, ZIC3, PPP2R1A, TBX3, TBX1, GJA8,
SMO, SC5D, CPLX1, CC2D2A, SETBP1, TMCO1, HIRA, KATNIP, RAI1, RBM10, SLC6A11, SCAPER, SLC6A1, BRPF1, FGFRL1, PDPN, GeneID:105804841, KIF7, IFT80, CBY1, ZSWIM6, TCTN3, RAB34, GDF6, SDCCAG8,
MAFB, PIBF1, MYCN, UQCC2, CTU2, GP1BB, CCDC22, RNU4ATAC, WHCR, MBTPS2, PRKCZ, BMPR1B, PRKACB, SCNM1, NELFA, NKX2-6, TBC1D32, DACT1, RREB1, RPGRIP1L, COLEC10, EVC2, SUFU, DYNLT2B, CCND2,
COMT, TOGARAM1, IFT52, CEP290, TBX5, ZNF141, ZFX, CIBAR1, TGFBR2, KCNAB2, GJA1, IFT57, CSPP1, FLI1, PIGG, HOXA13, CHST11, FANCD2, CTBP1, ARL13B, CEP120, SALL4, RERE, PHF8, PTEN,
EFNB1, KIAA0825, KIAA0753, CRB2, ARVCF, MAP3K20, NCAPG2, JMJD1C, GPC4, HEPACAM, UBR5, DDX59, GABRD, BBS1, TXNDC15, TMEM218, FLNA, CHN1, SPEN, ARL3, TMEM107, BBS5, HEATR3, CCDC28B, IQCE,
PRKACA, WASHC5, GJA5, USP9X, GDF5, DYNC2I2, SKI, PUF60, IFT140, OTUD5, NPHP1, B9D1, ACOX1, BLM, UBE4B, GPC3, SEC24C, EFTUD2, CDC45, LEF1, GLI1, TMEM237, PIK3R2, IFT27, LETM1,
TWIST1, DYNC2LI1, COG6, CD96, NPHP3, CENPF, INPP5E, SCLT1, NEK9, DPYSL5, HYLS1, BBS10, KIF3B, SETD5, CASZ1, IFT172, RPGRIP1, NKX2-5, SYNGAP1, EVC, CHSY1, HSPG2, NEK1, MAX, AHI1,
IFT43, SALL1, TGFBR1, IFT81, VPS35L, CEP104, CFAP418, LUZP1
